Disease: lymphoproliferative syndrome 1
Species: Homo sapiens
Database: Alliance of Genome Resources disease annotations
Description: A lymphoproliferative syndrome characterized by autosomal recessive inheritance, early childhood onset of Epstein-Barr virus-associated immune dysregulation typically manifesting as lymphoma, lymphomatoid granulomatosis, hemophagocytic lymphohistiocytosis, Hodgkin disease, and-or hypogammaglobulinemia and that has material basis in homozygous mutation in the ITK gene on chromosome 5q32.
Identifier: DOID:0060707
Synonyms: EBV-associated lymphoproliferative syndrome, autosomal 1; ITK-RELATED DISORDER; LPFS1
Parent terms: is a autosomal recessive disease; is a lymphoproliferative syndrome
Evidence codes: IAGP association of genotype and phenotype

Associated genes (1):
- ITK (IL2 inducible T cell kinase): implicated, IAGP
